oligopeptide export from mitochondrion
Sus scrofa, Gene Ontology annotations

The process in which an oligopeptide is transported out of the mitochondrial matrix. Oligopeptides are molecules that contain a small number (2 to 20) of amino-acid residues connected by peptide linkages.

Identifier: GO:0090374
Parent terms: is a oligopeptide transmembrane transport
Aspect: biological process
Evidence codes: IBA biological aspect of ancestor

Genes annotated directly (1):
- ABCB10 (ATP binding cassette subfamily B member 10): involved in, IBA
